mitochondrial outer membrane translocase complex
Homo sapiens, Gene Ontology annotations

A large complex of the mitochondrial outer membrane that mediates transport of proteins into all mitochondrial compartments.

Identifier: GO:0005742
Synonyms: mitochondrion outer membrane translocase complex
Parent terms: is a outer mitochondrial membrane protein complex
Child terms with annotated genes: SAM complex (12); TOM complex (9)
Aspect: cellular component
Evidence codes: IBA biological aspect of ancestor; IDA direct assay; IEA electronic annotation; ISS sequence or structural similarity; NAS non-traceable author statement; TAS traceable author statement

Genes annotated directly (9):
- TOMM20 (translocase of outer mitochondrial membrane 20): part of, TAS PMID:14557246; TAS PMID:15644312; NAS PMID:7498524; IEA; 1 more
- TOMM20L (translocase of outer mitochondrial membrane 20 like): part of, IEA; IBA
- TOMM22 (translocase of outer mitochondrial membrane 22): part of, IDA PMID:12198123; IDA PMID:15644312; IBA
- TOMM40 (translocase of outer mitochondrial membrane 40): part of, IDA PMID:12198123; IDA PMID:15644312; IBA
- TOMM40L (translocase of outer mitochondrial membrane 40 like): part of, IBA
- TOMM5 (translocase of outer mitochondrial membrane 5): part of, IDA PMID:18331822; IEA; IBA
- TOMM6 (translocase of outer mitochondrial membrane 6): part of, IEA
- TOMM7 (translocase of outer mitochondrial membrane 7): part of, IDA PMID:12198123; TAS PMID:24270810; IEA; IBA
- TOMM70 (translocase of outer mitochondrial membrane 70): part of, TAS PMID:15644312; ISS

Further genes annotated to more specific terms (14):
CHCHD3, IMMT, HSPA9, MTX2, APOO, CHCHD6, SAMM50, MTX3, APOOL, MICOS10, MTX1, TRABD, MICOS13, MUL1
